Curated Gene Ontology annotations of one organism
Evidence codes: ISS sequence or structural similarity

N-terminal protein amino acid acetylation (biological process, GO:0006474)
- C1KBE4 (Serotonin N-acetyltransferase): involved in, ISS

amylin receptor signaling pathway (biological process, GO:0097647)
- IAPP (Islet amyloid polypeptide): involved in, ISS

cellular response to cAMP (biological process, GO:0071320)
- C1KBE4: involved in, ISS

circadian rhythm (biological process, GO:0007623)
- C1KBE4: involved in, ISS

glucose homeostasis (biological process, GO:0042593)
- GCG (Pro-glucagon): involved in, ISS

melanosome organization (biological process, GO:0032438)
- APOE (Apolipoprotein E): involved in, ISS

melatonin biosynthetic process (biological process, GO:0030187)
- C1KBE4: involved in, ISS

positive regulation of cholesterol efflux (biological process, GO:0010875)
- APOA1 (Apolipoprotein A-I): involved in, ISS

positive regulation of phagocytosis (biological process, GO:0050766)
- APOA1: involved in, ISS

positive regulation of phospholipid efflux (biological process, GO:1902995)
- APOA1: involved in, ISS

protein stabilization (biological process, GO:0050821)
- APOA1: involved in, ISS

regulation of insulin secretion (biological process, GO:0050796)
- GCG: involved in, ISS

response to activity (biological process, GO:0014823)
- GCG: involved in, ISS

aralkylamine N-acetyltransferase activity (molecular function, GO:0004059)
- C1KBE4: enables, ISS

hormone activity (molecular function, GO:0005179)
- IAPP: enables, ISS

protein homodimerization activity (molecular function, GO:0042803)
- APOA1: enables, ISS

receptor ligand activity (molecular function, GO:0048018)
- IAPP: enables, ISS

extracellular exosome (cellular component, GO:0070062)
- APOE: located in, ISS

extracellular region (cellular component, GO:0005576)
- APOE: located in, ISS
- APOA1: located in, ISS
- GCG: located in, ISS
- IAPP: located in, ISS

extracellular vesicle (cellular component, GO:1903561)
- APOE: located in, ISS

mitochondrial inner membrane (cellular component, GO:0005743)
- MT-CYB (Cytochrome b): located in, ISS

multivesicular body, internal vesicle (cellular component, GO:0097487)
- APOE: located in, ISS

perinuclear region of cytoplasm (cellular component, GO:0048471)
- C1KBE4: located in, ISS

Organism: Octodon degus
